Organism: Homo sapiens
Source: miEAA, NPInter mature

microRNAs (44):
hsa-miR-127-3p hsa-miR-129-5p hsa-miR-140-3p hsa-miR-149-3p hsa-miR-151a-3p hsa-miR-184 hsa-miR-188-3p hsa-miR-193b-3p hsa-miR-2052 hsa-miR-212-5p hsa-miR-217-5p hsa-miR-27b-3p hsa-miR-28-3p hsa-miR-296-3p hsa-miR-300 hsa-miR-302a-3p hsa-miR-302b-3p hsa-miR-302d-3p hsa-miR-3167 hsa-miR-3174 hsa-miR-342-3p hsa-miR-370-3p hsa-miR-373-3p hsa-miR-381-3p hsa-miR-4328
hsa-miR-452-3p hsa-miR-485-3p hsa-miR-486-3p hsa-miR-548a-3p hsa-miR-548e-3p hsa-miR-548f-3p hsa-miR-548g-3p hsa-miR-548x-3p hsa-miR-605-5p hsa-miR-616-3p hsa-miR-627-5p hsa-miR-642a-5p hsa-miR-652-3p hsa-miR-668-3p hsa-miR-6893-3p hsa-miR-876-3p hsa-miR-876-5p hsa-miR-9-5p hsa-miR-921

microRNA set: RPS16
